Signature: Leukemia_Calln08_1020genes
Species: Homo sapiens
Database: GeneSigDB
Description: Table 7 ARE-mRNAs among the transcripts which are up-/down-regulated after transfection of MEG-01 cells with miR-15a/16-1. In red  upregulated genes; in black  down-regulated genes
Tissue: Leukemia
Study organism: Human
Platform: affy_U133Plus2
Source paper: PMID 18362358, Table71

Genes (657):
AAGAB, ABCB7, ABCE1, ABLIM1, AC008074.1, AC013461.1, AC024270.1, ACAP2, ACSL3, ADAMTS1, ADAMTS3, ADGRG2, ADGRG6, ADGRL2, ADO, ADSS2, AEBP2, AFTPH, AGA, AGO2, AGPAT5, AIMP1, AKAP11, AKAP13, AKT3,
AMACR, AMD1, ANKIB1, ANKRD6, ANLN, AP4E1, APBB2, ARCN1, ARFGEF1, ARHGAP21, ARHGAP26, ARHGAP32, ARHGEF10, ARHGEF12, ARID2, ARK2N, ARL4C, ARL5B, ARL8B, ARMC1, ARMCX3, ASCC3, ASPH, ASPM, ATAD2,
ATP10D, ATP11A, ATP11B, ATP11C, ATP1B1, ATP2A2, ATP2B1, ATP6V1A, ATP6V1D, ATPAF1, ATRX, ATXN7, B3GLCT, B3GNT1, B4GALT4, BAG5, BAZ1A, BCL11A, BIRC6, BNIP3L, BPTF, BRCC3, BTAF1, BUB3, C21orf91,
C5orf24, CACUL1, CALCOCO2, CALM1, CAMSAP1, CAPZA1, CARD8, CAST, CBX3, CCDC59, CCSER2, CD164, CD46, CD55, CDC14B, CDC20B, CDC23, CDC40, CDC42BPA, CDC42EP3, CDC42SE2, CDC50A, CDC6, CDC7, CDK6,
CDON, CDS1, CDYL, CEP128, CEP350, CEP76, CFL2, CHD6, CHD7, CHN2, CHSY1, CLCN4, CLDND1, CLIC4, CLINT1, CMTM4, CMTR2, CNOT2, CNOT6L, COL5A2, COQ6, CPAP, CREBBP, CRNKL1, CSGALNACT2,
CTTNBP2NL, CUL3, CUL5, CYP51A1, DDX3X, DENND10, DENND5B, DEPDC1, DHFR, DIP2B, DIP2C, DIS3, DIXDC1, DLAT, DLC1, DLG1, DMTF1, DNAJB9, DNAJC10, DNAJC24, DNAJC6, DOCK5, DOCK7, DPH6, DSCC1,
DTD2, DYNLT3, DYRK1A, DZIP3, E2F7, EDRF1, EED, EHBP1, EIF4G3, ELAVL1, ELL2, ELOVL4, ELP1, EMC1, EMC2, ENC1, ENPP4, ENTPD4, EPC2, EPHA7, EPS8, ERAP1, ERCC4, ERLEC1, ERO1A,
ESF1, ETNK1, ETS1, EXOC5, EXOC8, EXOSC6, FAM149B1, FAM161A, FAM177A1, FAM199X, FAM20B, FAM217B, FAM241A, FAM8A1, FANCL, FBN2, FBXL5, FBXL7, FKTN, FNBP1L, FOXJ3, FOXO1, FOXP1, FRAS1, FRMD5,
FSTL1, FUT4, G2E3, G3BP2, GABPB1, GALC, GAS1, GCLC, GFM2, GHR, GLS, GNAQ, GNE, GNPNAT1, GOLPH3L, GRK3, GRPEL2, GTF2A1, H2AZ2, HBS1L, HECA, HECTD1, HERC1, HERC4, HIF1A,
HLTF, HMGN5, HNRNPH3, HNRNPU, HPS3, HPS5, HPSE, HS3ST3B1, HSF2, HSP90B1, HSPA13, HSPA14, IDH3A, IFIT5, IFT38, IL13RA1, IMPA1, INSIG2, INSR, INTS2, IPO5, ITPRID2, ITSN2, JAM2, JARID2,
JKAMP, KAT14, KBTBD2, KCTD13, KCTD3, KCTD6, KDM5A, KDM6A, KIDINS220, KIF1B, KIF2A, KIF5B, KITLG, KLHL8, KMT2E, KMT5B, KPNA4, LATS2, LEMD3, LEPROTL1, LHFPL2, LIMCH1, LMAN1, LPGAT1, LRP11,
LRP6, LSM11, LYAR, LYRM2, LZTFL1, MACF1, MAF, MAGI1, MAGOHB, MALT1, MAN1A1, MAP3K13, MAP3K7, MAPK6, MASTL, MBNL1, MBOAT2, MBTPS2, MCC, MCM10, MED13, MEF2A, MERTK, METTL14, MEX3C,
MFAP3L, MGAT4A, MINPP1, MIOS, MIPOL1, MIS12, MLF1, MLLT10, MMD, MMGT1, MOB1A, MOB4, MON2, MOSPD1, MPHOSPH6, MRPS30, MSI2, MTMR2, MTPN, MTR, MTSS1, MTURN, MTUS1, MYEF2, MYO10,
MYO5C, NAA50, NAB1, NADK2, NAP1L4, NARS1, NBEA, NCOA4, NCOA7, NDFIP2, NEBL, NECAB1, NEDD4L, NEK1, NEK3, NFAT5, NIN, NIPA1, NIPSNAP3A, NKAPD1, NKRF, NME7, NMT2, NOTCH2, NPHP3,
NPTN, NR3C1, NSD2, NSD3, NSRP1, NT5C3A, NUCB2, NUFIP1, NUFIP2, NUMB, NUP153, NXT2, OBI1, OCLN, ODR4, OPA1, OSBPL11, OSBPL8, OSGIN2, OTULIN, OXSR1, PAFAH1B1, PALB2, PAN3, PAQR3,
PAX3, PBRM1, PCDH20, PCM1, PDE4DIP, PDE7A, PDE8A, PDHX, PDP1, PELI1, PELI2, PFDN4, PFKFB2, PGK1, PGM3, PHF20L1, PIK3CB, PKD2, PKN2, PLCB1, PLEKHA1, PLEKHA3, PLEKHA8, PLEKHF2, PLK4,
PLOD2, PMAIP1, PNISR, PNPT1, POGK, POGLUT3, POPDC1, POU3F2, POU4F1, PPAT, PPFIA1, PPM1A, PPM1B, PPP1CB, PPP1R14C, PPP1R15B, PPP3R1, PPTC7, PRELID3B, PRKACB, PRKAG2, PRKAR1A, PRKAR2A, PRKCI, PRKX,
PRP4K, PSD3, PSMD10, PSME4, PTCH1, PTP4A1, PTPN13, PTPRG, PTPRK, QKI, QSER1, QTRT2, RAB11A, RAB11FIP1, RAB11FIP2, RAB18, RAB1A, RAB27A, RAB28, RAD17, RALBP1, RAP1B, RAP2A, RARB, RASEF,
RBM25, RBM47, RBM48, RETREG1, RGPD5, RGS2, RHOT1, RIOK3, RMND5A, RNASEH1, RNASEL, RNF103, RNF14, RNF145, RNF146, RPL37, RPRD1A, RPS6KB1, RSBN1, RSPH3, RYBP, RYK, SAV1, SAXO6, SCAMP1,
SCML1, SCN3B, SCRN3, SEC62, SEL1L, SEL1L3, SELENOP, SEMA6A, SENP3, SENP5, SEPHS1, SERTAD2, SERTAD4, SETD9, SFMBT2, SGPP1, SH3BGRL2, SH3BP5, SHCBP1, SHPRH, SKA2, SKAP2, SLC11A2, SLC12A2, SLC16A1,
SLC16A9, SLC19A2, SLC25A16, SLC25A24, SLC25A30, SLC25A36, SLC26A2, SLC2A3, SLC35A5, SLC38A1, SLC39A9, SLC6A15, SLC9A6, SLF1, SLFN11, SLK, SMAD2, SMIM14, SNAP29, SNX18, SOCS4, SOCS5, SOX11, SPICE1, SPIRE1,
SPMIP4, SRSF10, SRSF8, SSR3, ST13, STAG2, STK3, STK38, STS, STX7, SVIL, SWAP70, SYNCRIP, SYT1, TAP2, TASOR2, TBC1D1, TBPL1, TCF12, TCF7L2, TDRD3, THAP10, TIA1, TIAM1, TIMM17A,
TLE4, TM9SF3, TMEFF1, TMEM184C, TMEM245, TMEM268, TMEM35A, TMF1, TMTC3, TMTC4, TNFAIP3, TNFRSF10D, TNKS, TOMM20, TOPBP1, TPD52, TRAF5, TRAF6, TRAPPC10, TRIM9, TRIO, TRMT11, TRMT13, TRPS1, TRUB1,
TTF1, TTN, TUBGCP3, TUBGCP4, TULP4, TUT7, TVP23B, TWF1, TXLNG, TXNDC9, TXNRD1, UBE2D3, UBE3A, UBE3C, UBL3, UBR5, UBXN4, UFM1, UGCG, UGDH, UHRF2, ULK2, UMPS, UPF3A, USP14,
USP24, USP25, USP31, USP33, USP37, USP46, USPL1, UTRN, UVRAG, VAPA, VBP1, VEZT, VMA21, VPS13D, VPS4B, VTA1, VWA8, WDFY3, WDR26, WDR3, WDR47, WNT5A, XIAP, XK, XRCC5,
XTBD1, YBX3, YES1, YME1L1, YPEL2, ZBTB1, ZBTB11, ZBTB24, ZBTB26, ZC3H13, ZFP62, ZFPM2, ZFX, ZMPSTE24, ZMYM2, ZNF217, ZNF239, ZNF254, ZNF280B, ZNF304, ZNF451, ZNF503, ZNF507, ZNF529, ZNF555,
ZNF565, ZNF586, ZNF638, ZNF827, ZNRF3, ZSCAN9, ZSWIM6
